cytoplasmic microtubule (GO:0005881)
Homo sapiens, miEAA, GO Annotations indirect mature

microRNAs (836):
hsa-miR-5087, hsa-miR-1343-5p, hsa-miR-4632-5p, hsa-miR-4662a-5p, hsa-miR-4421, hsa-miR-8054, hsa-miR-520f-5p, hsa-miR-5003-5p, hsa-miR-548an, hsa-miR-610, hsa-miR-4647, hsa-miR-485-5p, hsa-miR-548g-5p, hsa-miR-302b-3p, hsa-miR-300, hsa-miR-377-3p, hsa-miR-7157-5p, hsa-miR-15a-5p, hsa-miR-548aj-5p, hsa-miR-3686, hsa-miR-2114-3p, hsa-miR-143-3p, hsa-miR-5189-3p, hsa-miR-296-5p, hsa-miR-4667-3p,
hsa-miR-2467-3p, hsa-miR-4426, hsa-miR-3689b-3p, hsa-miR-378j, hsa-miR-182-5p, hsa-miR-510-5p, hsa-miR-3121-3p, hsa-miR-510-3p, hsa-miR-1-3p, hsa-miR-5007-3p, hsa-miR-5589-3p, hsa-miR-744-5p, hsa-miR-3616-3p, hsa-miR-7515, hsa-miR-659-5p, hsa-miR-4662b, hsa-miR-545-5p, hsa-miR-1297, hsa-miR-372-3p, hsa-miR-4789-5p, hsa-miR-548ae-5p, hsa-miR-450a-1-3p, hsa-miR-4742-5p, hsa-miR-6515-3p, hsa-miR-376a-5p,
hsa-miR-3646, hsa-miR-6500-3p, hsa-miR-608, hsa-miR-3941, hsa-miR-4793-3p, hsa-miR-524-5p, hsa-miR-520h, hsa-miR-6722-3p, hsa-miR-520g-3p, hsa-miR-512-3p, hsa-miR-6878-5p, hsa-miR-6720-5p, hsa-miR-5699-3p, hsa-miR-484, hsa-miR-630, hsa-miR-6499-3p, hsa-miR-6730-5p, hsa-miR-373-3p, hsa-miR-6074, hsa-miR-4320, hsa-miR-3680-3p, hsa-miR-6861-5p, hsa-miR-135b-5p, hsa-miR-508-5p, hsa-miR-8085,
hsa-miR-3663-3p, hsa-miR-142-5p, hsa-miR-29b-3p, hsa-miR-375-3p, hsa-miR-374c-5p, hsa-miR-33b-5p, hsa-miR-1915-3p, hsa-miR-4646-3p, hsa-miR-3122, hsa-miR-181c-5p, hsa-miR-24-3p, hsa-miR-26b-5p, hsa-miR-1263, hsa-miR-3145-3p, hsa-miR-105-5p, hsa-miR-4732-3p, hsa-miR-7113-5p, hsa-miR-7845-5p, hsa-miR-4271, hsa-miR-3194-3p, hsa-miR-4764-5p, hsa-miR-125b-5p, hsa-miR-548az-3p, hsa-miR-765, hsa-miR-655-3p,
hsa-miR-424-3p, hsa-miR-4469, hsa-miR-362-5p, hsa-miR-135b-3p, hsa-miR-4693-5p, hsa-miR-6752-5p, hsa-miR-4696, hsa-miR-1292-3p, hsa-miR-6766-5p, hsa-miR-541-3p, hsa-miR-548t-5p, hsa-miR-30c-2-3p, hsa-miR-1233-5p, hsa-miR-7-5p, hsa-miR-6888-5p, hsa-miR-383-3p, hsa-miR-4456, hsa-miR-6895-3p, hsa-miR-922, hsa-miR-6780a-3p, hsa-miR-19b-1-5p, hsa-miR-4762-3p, hsa-miR-324-5p, hsa-miR-3187-5p, hsa-miR-452-5p,
hsa-miR-505-5p, hsa-miR-6513-5p, hsa-miR-6838-3p, hsa-miR-507, hsa-miR-4660, hsa-miR-1249-5p, hsa-miR-4743-5p, hsa-miR-548aq-5p, hsa-miR-130b-5p, hsa-miR-124-3p, hsa-miR-6088, hsa-miR-5197-3p, hsa-miR-4269, hsa-miR-8082, hsa-miR-4679, hsa-miR-4668-5p, hsa-miR-411-5p, hsa-miR-4322, hsa-miR-4676-3p, hsa-miR-92a-3p, hsa-miR-4700-3p, hsa-miR-345-3p, hsa-miR-320a-3p, hsa-miR-759, hsa-miR-6833-3p,
hsa-miR-548b-5p, hsa-miR-4525, hsa-miR-190a-5p, hsa-miR-497-5p, hsa-miR-548ab, hsa-miR-1272, hsa-miR-122b-3p, hsa-miR-3916, hsa-miR-483-3p, hsa-miR-519c-3p, hsa-miR-873-5p, hsa-miR-1200, hsa-miR-186-5p, hsa-miR-650, hsa-miR-3689c, hsa-miR-4768-5p, hsa-miR-520d-5p, hsa-miR-190a-3p, hsa-miR-148a-5p, hsa-miR-578, hsa-miR-520g-5p, hsa-miR-1283, hsa-miR-6732-5p, hsa-miR-1303, hsa-miR-140-3p,
hsa-miR-6881-3p, hsa-miR-4790-3p, hsa-miR-10a-5p, hsa-miR-548h-3p, hsa-miR-374b-3p, hsa-miR-548k, hsa-miR-3136-5p, hsa-miR-6806-3p, hsa-miR-1910-3p, hsa-miR-1468-3p, hsa-miR-6756-3p, hsa-miR-4488, hsa-miR-596, hsa-miR-146a-5p, hsa-miR-5703, hsa-miR-378a-5p, hsa-miR-6770-5p, hsa-miR-3162-5p, hsa-miR-4306, hsa-miR-6887-3p, hsa-miR-1229-5p, hsa-miR-363-3p, hsa-miR-130b-3p, hsa-miR-4786-3p, hsa-miR-583,
hsa-miR-4691-5p, hsa-miR-19a-3p, hsa-miR-2681-3p, hsa-miR-8072, hsa-miR-670-3p, hsa-miR-6132, hsa-miR-3144-3p, hsa-miR-4455, hsa-miR-7843-3p, hsa-miR-4270, hsa-miR-122-3p, hsa-miR-6845-3p, hsa-miR-3613-3p, hsa-miR-3119, hsa-miR-663a, hsa-miR-7108-3p, hsa-miR-98-5p, hsa-miR-4632-3p, hsa-miR-150-5p, hsa-miR-4484, hsa-miR-6826-3p, hsa-miR-4735-5p, hsa-miR-6504-3p, hsa-miR-548az-5p, hsa-miR-4726-3p,
hsa-miR-6726-5p, hsa-miR-7154-3p, hsa-miR-7853-5p, hsa-miR-539-5p, hsa-miR-4802-3p, hsa-miR-149-5p, hsa-miR-2681-5p, hsa-miR-210-3p, hsa-miR-4635, hsa-miR-302a-3p, hsa-miR-20a-3p, hsa-miR-6756-5p, hsa-miR-2682-3p, hsa-miR-424-5p, hsa-miR-6857-3p, hsa-miR-181a-5p, hsa-miR-612, hsa-miR-548ar-3p, hsa-miR-15b-3p, hsa-miR-506-5p, hsa-miR-4530, hsa-miR-8485, hsa-miR-4692, hsa-miR-4701-3p, hsa-miR-6134,
hsa-miR-106b-5p, hsa-miR-497-3p, hsa-miR-5008-5p, hsa-miR-218-5p, hsa-miR-381-3p, hsa-miR-4301, hsa-miR-4299, hsa-miR-1236-3p, hsa-miR-7975, hsa-miR-6797-5p, hsa-miR-6769a-3p, hsa-miR-1304-5p, hsa-miR-3135b, hsa-miR-544a, hsa-miR-6871-5p, hsa-miR-205-3p, hsa-miR-5580-3p, hsa-miR-367-3p, hsa-miR-20b-5p, hsa-miR-4677-3p, hsa-miR-6858-3p, hsa-miR-4438, hsa-miR-616-3p, hsa-miR-6760-5p, hsa-miR-548n,
hsa-miR-7109-5p, hsa-miR-6773-5p, hsa-miR-3667-3p, hsa-miR-3156-3p, hsa-miR-3192-3p, hsa-miR-6849-3p, hsa-miR-197-5p, hsa-miR-7152-5p, hsa-miR-593-5p, hsa-miR-520e-3p, hsa-miR-5011-5p, hsa-miR-136-5p, hsa-miR-548ar-5p, hsa-miR-3692-3p, hsa-miR-4725-5p, hsa-miR-6866-3p, hsa-miR-4533, hsa-miR-377-5p, hsa-miR-6516-3p, hsa-miR-139-3p, hsa-miR-6836-5p, hsa-miR-143-5p, hsa-miR-4708-3p, hsa-miR-4655-5p, hsa-miR-6728-3p,
hsa-miR-4654, hsa-miR-340-5p, hsa-miR-558, hsa-miR-877-5p, hsa-miR-3127-3p, hsa-miR-520d-3p, hsa-miR-4716-3p, hsa-miR-1251-5p, hsa-miR-106a-5p, hsa-miR-548bb-3p, hsa-miR-16-5p, hsa-miR-5682, hsa-miR-1912-3p, hsa-miR-654-5p, hsa-miR-4670-3p, hsa-miR-449b-3p, hsa-miR-1909-5p, hsa-miR-1294, hsa-miR-4296, hsa-miR-6835-5p, hsa-miR-4501, hsa-miR-4468, hsa-miR-6069, hsa-miR-450a-5p, hsa-miR-4513,
hsa-miR-532-3p, hsa-miR-3692-5p, hsa-miR-892c-5p, hsa-miR-4507, hsa-miR-2392, hsa-miR-548y, hsa-miR-6873-3p, hsa-miR-4738-3p, hsa-miR-551b-3p, hsa-miR-767-5p, hsa-miR-7111-3p, hsa-miR-548as-3p, hsa-miR-514a-5p, hsa-miR-125a-5p, hsa-miR-3140-3p, hsa-miR-513c-5p, hsa-miR-3928-5p, hsa-miR-4319, hsa-miR-585-5p, hsa-miR-96-5p, hsa-miR-1245b-5p, hsa-miR-4747-5p, hsa-miR-4528, hsa-miR-4433a-5p, hsa-miR-6715b-5p,
hsa-miR-519a-3p, hsa-miR-4804-5p, hsa-miR-6744-3p, hsa-miR-3200-3p, hsa-miR-6752-3p, hsa-miR-3664-5p, hsa-miR-3132, hsa-miR-512-5p, hsa-miR-5187-3p, hsa-miR-15b-5p, hsa-miR-1278, hsa-miR-6724-5p, hsa-miR-7106-5p, hsa-miR-329-3p, hsa-miR-6799-5p, hsa-miR-142-3p, hsa-miR-6846-5p, hsa-miR-326, hsa-miR-25-3p, hsa-miR-335-3p, hsa-miR-378g, hsa-miR-3714, hsa-miR-30b-3p, hsa-miR-4465, hsa-miR-1275,
hsa-miR-6796-5p, hsa-miR-3177-3p, hsa-miR-519d-3p, hsa-miR-550b-3p, hsa-miR-495-5p, hsa-miR-1253, hsa-miR-335-5p, hsa-miR-6516-5p, hsa-miR-6848-5p, hsa-miR-4757-5p, hsa-miR-6501-3p, hsa-miR-6780a-5p, hsa-miR-3671, hsa-miR-6780b-5p, hsa-miR-548h-5p, hsa-miR-3612, hsa-miR-409-3p, hsa-miR-548d-5p, hsa-miR-519b-3p, hsa-miR-4648, hsa-miR-127-5p, hsa-miR-603, hsa-miR-19b-2-5p, hsa-miR-877-3p, hsa-miR-4310,
hsa-miR-559, hsa-miR-6732-3p, hsa-miR-450b-5p, hsa-miR-4717-5p, hsa-miR-498-5p, hsa-miR-215-5p, hsa-miR-374b-5p, hsa-miR-8060, hsa-miR-766-3p, hsa-miR-548f-5p, hsa-miR-548x-5p, hsa-miR-6840-3p, hsa-miR-4653-3p, hsa-miR-4432, hsa-miR-4300, hsa-miR-92b-3p, hsa-miR-5681a, hsa-miR-4756-5p, hsa-miR-6785-3p, hsa-miR-6803-5p, hsa-miR-4645-3p, hsa-miR-185-5p, hsa-miR-613, hsa-miR-6081, hsa-miR-6794-5p,
hsa-miR-432-3p, hsa-miR-548ac, hsa-miR-6818-3p, hsa-miR-1251-3p, hsa-miR-4651, hsa-miR-488-3p, hsa-miR-548am-5p, hsa-miR-1909-3p, hsa-miR-567, hsa-miR-184, hsa-miR-134-5p, hsa-miR-6736-3p, hsa-miR-6883-3p, hsa-miR-504-5p, hsa-miR-892c-3p, hsa-miR-3142, hsa-miR-6759-5p, hsa-miR-6830-5p, hsa-miR-6859-5p, hsa-miR-1321, hsa-miR-6753-5p, hsa-miR-670-5p, hsa-miR-1250-3p, hsa-miR-100-5p, hsa-miR-4684-5p,
hsa-miR-4698, hsa-miR-5582-3p, hsa-miR-155-5p, hsa-miR-6795-3p, hsa-miR-548e-5p, hsa-miR-21-3p, hsa-miR-3913-5p, hsa-miR-93-5p, hsa-miR-4290, hsa-miR-18a-5p, hsa-miR-6877-3p, hsa-miR-551a, hsa-miR-103a-2-5p, hsa-miR-548ao-5p, hsa-miR-4516, hsa-miR-570-3p, hsa-miR-8083, hsa-miR-548f-3p, hsa-miR-3154, hsa-miR-8066, hsa-miR-548i, hsa-let-7b-5p, hsa-miR-148a-3p, hsa-miR-6782-3p, hsa-miR-6089,
hsa-miR-4739, hsa-miR-3648, hsa-miR-875-5p, hsa-miR-1257, hsa-miR-1914-3p, hsa-miR-5571-5p, hsa-miR-920, hsa-miR-19a-5p, hsa-miR-4758-3p, hsa-miR-6511a-5p, hsa-miR-545-3p, hsa-miR-486-3p, hsa-miR-27b-3p, hsa-miR-6809-5p, hsa-miR-216a-5p, hsa-miR-1238-3p, hsa-miR-4282, hsa-miR-4680-3p, hsa-miR-4728-5p, hsa-miR-6893-3p, hsa-miR-4778-3p, hsa-miR-197-3p, hsa-miR-4289, hsa-miR-4433b-5p, hsa-miR-1179,
hsa-miR-4434, hsa-miR-6831-3p, hsa-miR-4802-5p, hsa-miR-3675-3p, hsa-miR-1252-5p, hsa-miR-384, hsa-miR-6839-5p, hsa-miR-6769a-5p, hsa-miR-6842-5p, hsa-miR-382-5p, hsa-miR-7843-5p, hsa-miR-4520-5p, hsa-miR-6778-5p, hsa-miR-3667-5p, hsa-miR-20a-5p, hsa-miR-1267, hsa-miR-18a-3p, hsa-miR-520a-5p, hsa-miR-6883-5p, hsa-miR-6740-3p, hsa-miR-4749-3p, hsa-miR-605-3p, hsa-miR-942-5p, hsa-miR-548ad-5p, hsa-miR-5196-5p,
hsa-miR-5010-5p, hsa-miR-4436b-3p, hsa-miR-1285-3p, hsa-miR-221-3p, hsa-miR-4718, hsa-miR-6781-3p, hsa-miR-4292, hsa-miR-33a-5p, hsa-miR-122-5p, hsa-miR-548c-5p, hsa-miR-548ak, hsa-miR-6764-5p, hsa-miR-6736-5p, hsa-miR-548ap-5p, hsa-miR-188-5p, hsa-miR-1205, hsa-miR-607, hsa-miR-4699-5p, hsa-miR-6819-3p, hsa-miR-1287-5p, hsa-miR-149-3p, hsa-miR-4775, hsa-miR-3942-3p, hsa-miR-1262, hsa-miR-148b-5p,
hsa-miR-455-3p, hsa-miR-3202, hsa-miR-661, hsa-miR-6855-3p, hsa-miR-548e-3p, hsa-miR-4708-5p, hsa-miR-627-3p, hsa-miR-4534, hsa-miR-7153-5p, hsa-miR-4266, hsa-miR-6838-5p, hsa-miR-1225-3p, hsa-miR-3688-3p, hsa-miR-302c-3p, hsa-miR-1537-5p, hsa-miR-126-5p, hsa-miR-3926, hsa-miR-4330, hsa-miR-4467, hsa-miR-4276, hsa-miR-5591-5p, hsa-miR-6741-5p, hsa-miR-362-3p, hsa-miR-4514, hsa-miR-4697-5p,
hsa-miR-4714-5p, hsa-miR-370-3p, hsa-miR-6738-3p, hsa-miR-10b-3p, hsa-miR-548w, hsa-miR-4524a-3p, hsa-miR-196b-5p, hsa-miR-3689a-3p, hsa-miR-5571-3p, hsa-miR-1265, hsa-miR-4761-3p, hsa-miR-193b-3p, hsa-miR-4665-5p, hsa-miR-302e, hsa-miR-548l, hsa-miR-148b-3p, hsa-miR-101-3p, hsa-miR-361-3p, hsa-miR-29a-3p, hsa-miR-4441, hsa-miR-542-3p, hsa-miR-8076, hsa-miR-30c-1-3p, hsa-miR-324-3p, hsa-miR-320c,
hsa-miR-1827, hsa-miR-6778-3p, hsa-miR-6765-5p, hsa-miR-939-5p, hsa-miR-302d-3p, hsa-miR-6788-5p, hsa-miR-181d-5p, hsa-miR-146b-5p, hsa-miR-3136-3p, hsa-miR-615-3p, hsa-miR-93-3p, hsa-miR-6738-5p, hsa-miR-6734-5p, hsa-miR-33a-3p, hsa-miR-500a-3p, hsa-miR-6771-3p, hsa-miR-4742-3p, hsa-miR-3975, hsa-miR-3193, hsa-miR-548z, hsa-miR-3685, hsa-miR-653-5p, hsa-miR-6817-3p, hsa-miR-192-5p, hsa-miR-1255b-5p,
hsa-miR-7161-5p, hsa-miR-3662, hsa-miR-891b, hsa-miR-1913, hsa-miR-3118, hsa-miR-500a-5p, hsa-miR-885-5p, hsa-miR-195-5p, hsa-miR-4642, hsa-miR-548bb-5p, hsa-miR-100-3p, hsa-miR-17-5p, hsa-miR-939-3p, hsa-miR-651-3p, hsa-miR-2861, hsa-miR-1237-5p, hsa-miR-5585-5p, hsa-miR-188-3p, hsa-miR-4439, hsa-miR-298, hsa-miR-6791-5p, hsa-miR-423-5p, hsa-miR-153-5p, hsa-miR-3620-3p, hsa-miR-6071,
hsa-miR-5189-5p, hsa-miR-4475, hsa-miR-152-3p, hsa-miR-557, hsa-miR-517-5p, hsa-miR-186-3p, hsa-miR-548d-3p, hsa-miR-526b-3p, hsa-miR-6734-3p, hsa-miR-5590-5p, hsa-miR-548ay-5p, hsa-miR-4751, hsa-miR-3925-5p, hsa-miR-548av-5p, hsa-miR-6892-5p, hsa-miR-4262, hsa-miR-494-3p, hsa-miR-338-3p, hsa-miR-129-5p, hsa-miR-548u, hsa-miR-5089-5p, hsa-miR-490-3p, hsa-miR-3149, hsa-miR-92a-2-5p, hsa-miR-6823-3p,
hsa-miR-3135a, hsa-miR-4769-5p, hsa-miR-6875-3p, hsa-miR-6751-5p, hsa-miR-4316, hsa-miR-4768-3p, hsa-miR-637, hsa-miR-6748-5p, hsa-miR-4727-5p, hsa-miR-5691, hsa-miR-1470, hsa-miR-3180-5p, hsa-miR-520a-3p, hsa-miR-3611, hsa-miR-3960, hsa-miR-4790-5p, hsa-miR-3190-3p, hsa-miR-4766-3p, hsa-miR-135a-5p, hsa-miR-1207-3p, hsa-miR-513b-5p, hsa-miR-320d, hsa-miR-192-3p, hsa-miR-7851-3p, hsa-miR-6793-5p,
hsa-miR-593-3p, hsa-miR-206, hsa-miR-5194, hsa-miR-9-5p, hsa-miR-7110-3p, hsa-miR-4767, hsa-miR-634, hsa-miR-581, hsa-miR-4480, hsa-miR-6792-3p, hsa-miR-423-3p, hsa-miR-6884-3p, hsa-miR-7155-3p, hsa-miR-676-5p, hsa-miR-3194-5p, hsa-miR-6829-3p, hsa-miR-6515-5p, hsa-miR-6769b-5p, hsa-miR-21-5p, hsa-miR-203a-3p, hsa-miR-3674, hsa-miR-6791-3p, hsa-miR-6075, hsa-miR-8063, hsa-miR-1252-3p,
hsa-miR-590-3p, hsa-miR-3940-5p, hsa-miR-580-3p, hsa-miR-3184-5p, hsa-miR-125b-2-3p, hsa-miR-4433b-3p, hsa-miR-543, hsa-miR-3614-5p, hsa-miR-190b-5p, hsa-miR-448, hsa-miR-605-5p, hsa-miR-5001-3p, hsa-miR-4443, hsa-miR-770-5p, hsa-miR-6874-3p, hsa-miR-504-3p, hsa-miR-6785-5p, hsa-miR-1206, hsa-miR-204-5p, hsa-miR-27a-3p, hsa-miR-6754-5p, hsa-miR-4722-5p, hsa-miR-6740-5p, hsa-miR-4265, hsa-miR-4725-3p,
hsa-miR-6512-3p, hsa-miR-574-5p, hsa-miR-1976, hsa-miR-7703, hsa-miR-150-3p, hsa-miR-3074-5p, hsa-miR-4524b-3p, hsa-miR-6749-3p, hsa-miR-3065-3p, hsa-miR-4252, hsa-miR-95-5p, hsa-miR-520c-3p, hsa-miR-330-5p, hsa-miR-320b, hsa-miR-548a-3p, hsa-miR-4680-5p, hsa-miR-4261, hsa-miR-6776-5p, hsa-miR-29c-3p, hsa-miR-6860, hsa-miR-32-5p, hsa-miR-339-5p, hsa-miR-4429, hsa-miR-4457, hsa-miR-7110-5p,
hsa-miR-10a-3p, hsa-miR-1306-5p, hsa-miR-4724-5p, hsa-miR-1255a, hsa-miR-216b-5p, hsa-miR-103a-3p, hsa-miR-10b-5p, hsa-miR-6852-5p, hsa-miR-548a-5p, hsa-miR-409-5p, hsa-miR-6731-5p, hsa-miR-6735-5p, hsa-miR-887-5p, hsa-miR-619-5p, hsa-miR-6507-3p, hsa-miR-141-5p, hsa-miR-548au-5p, hsa-miR-548j-5p, hsa-miR-4795-5p, hsa-miR-19b-3p, hsa-miR-4999-5p, hsa-miR-6805-3p, hsa-miR-4428, hsa-miR-4486, hsa-miR-525-5p,
hsa-miR-548o-5p, hsa-miR-548ax, hsa-miR-4789-3p, hsa-miR-5100, hsa-miR-7151-3p, hsa-miR-621, hsa-miR-34a-5p, hsa-miR-6880-5p, hsa-miR-4770, hsa-miR-520b-3p, hsa-miR-6742-3p, hsa-miR-1295b-5p, hsa-miR-6879-5p, hsa-miR-514b-5p, hsa-miR-297, hsa-miR-3919, hsa-miR-548ad-3p, hsa-miR-4644, hsa-miR-3655, hsa-miR-548p, hsa-miR-548as-5p, hsa-miR-3125, hsa-miR-4774-3p, hsa-miR-26a-5p, hsa-miR-211-3p,
hsa-miR-3140-5p, hsa-miR-196a-5p, hsa-miR-6871-3p, hsa-miR-3171, hsa-miR-1273h-5p, hsa-miR-6779-5p, hsa-miR-155-3p, hsa-miR-382-3p, hsa-miR-451b, hsa-miR-181b-5p, hsa-miR-3121-5p
